# Lung_not_cancer_Tan05_24genes

Organism: Homo sapiens
Source: GeneSigDB
Tissue: Lung not cancer
Study organism: Human
Platform: affy_U133A
Source paper: PMID 16014971, Table11

Table 1. Increase in the mRNA levels of fibrinogen and fibrinogen-related genes in 3a-expressing stable A549 cell lines  clones U1 and U2  as determined by oligonucleotide microarray analysis

Genes (17):
ABCG1, AGR2, FGA, FGB, FGG, FGL1, FXYD2, HGD, RGCC, RNASE4, S100P, SLC7A7, TM4SF20, TM4SF4, TOX3, UPK1B, VCAN
